Organism: Homo sapiens
Source: miEAA, miRTarBase mature

microRNAs (24):
hsa-miR-1207-3p, hsa-miR-143-5p, hsa-miR-151a-3p, hsa-miR-3065-5p, hsa-miR-3529-3p, hsa-miR-376a-3p, hsa-miR-376b-3p, hsa-miR-3926, hsa-miR-3944-5p, hsa-miR-4277, hsa-miR-4291, hsa-miR-4310, hsa-miR-4463, hsa-miR-4499, hsa-miR-4524b-3p, hsa-miR-4753-5p, hsa-miR-494-3p, hsa-miR-5680, hsa-miR-570-3p, hsa-miR-7-1-3p, hsa-miR-7-2-3p, hsa-miR-7157-5p, hsa-miR-873-5p, hsa-miR-892c-5p

microRNA set: ZNF736
